RNU12
Homo sapiens, miEAA, NPInter mature

microRNAs (27):
- hsa-miR-1224-3p
- hsa-miR-130a-3p
- hsa-miR-130b-3p
- hsa-miR-23a-3p
- hsa-miR-23b-3p
- hsa-miR-23c
- hsa-miR-301a-3p
- hsa-miR-301b-3p
- hsa-miR-302a-3p
- hsa-miR-302b-3p
- hsa-miR-302d-3p
- hsa-miR-302e
- hsa-miR-323a-3p
- hsa-miR-324-3p
- hsa-miR-342-3p
- hsa-miR-3666
- hsa-miR-371a-3p
- hsa-miR-372-3p
- hsa-miR-373-3p
- hsa-miR-4295
- hsa-miR-454-3p
- hsa-miR-520a-5p
- hsa-miR-520b-3p
- hsa-miR-520c-3p
- hsa-miR-520d-5p
- hsa-miR-520e-3p
- hsa-miR-93-3p
